# Hypotrophic malar bone

Organism: Homo sapiens
Source: Enrichr library DisGeNET
Set type: genes associated with a disease
Resource: https://www.disgenet.org

Genes (159):
NFIX, PDE4D, ARVCF, PQBP1, PEX7, RNU4ATAC, INPPL1, EFTUD2, POR, PTH1R, HBA1, KCNJ2, GP1BB, SF3B4, PRKAR1A, NF1, RAB3GAP2, SLC6A8, CTSK, LIFR, SMAD4, POLR1C, SATB2, ATRX, BMP4,
KIF1A, FGFR1, PLOD3, RSPRY1, MAN1B1, CUL7, ESCO2, BANF1, POLR1D, NSDHL, TFAP2A, EBP, MBD5, BMP2, DCHS1, RAB3GAP1, PEX12, DVL1, ARID1B, SCARF2, FAT4, LARP7, COL9A2, ZNHIT3, COL9A1,
FOXC1, PEX1, EHMT1, ERF, SOST, LTBP4, MYH3, PIGV, BLM, COL2A1, KIF7, POU1F1, SHH, TWIST1, GATA1, DNMT3B, ROR2, COL11A2, SEMA3E, TGFBR1, SHANK3, CCDC8, FZD2, PYCR2, TBL1XR1,
GORAB, HSPG2, SLC35D1, DHODH, TMEM237, NONO, MAF, POMGNT1, MAN2B1, SP7, TGDS, UBE2A, HERC1, PIGA, MECP2, FBN1, GSC, UFD1, LRPPRC, TBX1, TGFBR2, HBA2, SERPINH1, NOTCH3, RAB23,
AMMECR1, PAX3, FGFR3, RREB1, COL11A1, KCNE5, SLC26A2, TCOF1, ADAMTSL4, LMNA, CANT1, CILK1, FAM20C, COL9A3, SEC24C, ACSL4, B3GALT6, SH2B1, LBR, SIX3, PYCR1, SEC23A, AGL, ATP6V1E1, FLNB,
CHD7, SETD2, OBSL1, ATP6V0A2, BUB1B, WNT5A, SETBP1, COMT, MGP, LRP2, CCBE1, HIRA, NECTIN1, POLE, BGN, DDR2, RAI1, RDH11, ZBTB20, KIF22, ATP6V1A, SNRPB, JMJD1C, TFAP2B, RUNX2,
PRMT7, GLI2, FGFR2, TBX22, GPC6, TP63, COL1A1, COL1A2, FLNA
